Generalized myoclonic seizures
Homo sapiens, Enrichr library DisGeNET

Set type: genes associated with a disease
Resource: https://www.disgenet.org

Genes (58):
ABCC8, ADSL, AFG3L2, ALDH5A1, ALDH7A1, AP3D1, ARX, ASAH1, BRAT1, BTD, BUB1B, CDKL5, CHD2, CPLX1, EPM2A, GABRA1, GABRG2, GBA1, GCK, GLB1, GRN, HYMAI, IER3IP1, INS, KCNJ11,
KCTD7, MBOAT7, MFSD8, MT-ND5, MT-TF, MT-TH, MT-TI, MT-TK, MT-TL1, MT-TP, MT-TQ, MT-TS1, MT-TS2, NDE1, NHLRC1, NR4A2, PCDH19, PDX1, PIGA, PLAGL1, PRDM8, PRICKLE1, SCN1A, SCN1B, SCN2A,
SCN9A, SIK1, SLC25A15, SLC25A22, STAT3, STXBP1, TBC1D24, TRAPPC9
